venous blood vessel morphogenesis (GO:0048845)
Mus musculus, miEAA, GO Annotations indirect mature

microRNAs (23):
mmu-miR-150-5p, mmu-miR-340-5p, mmu-miR-146a-3p, mmu-miR-301b-3p, mmu-miR-362-3p, mmu-miR-380-3p, mmu-miR-19b-3p, mmu-miR-15a-5p, mmu-miR-34a-5p, mmu-miR-34c-5p, mmu-miR-17-5p, mmu-miR-34a-3p, mmu-miR-146b-5p, mmu-miR-466f-3p, mmu-miR-329-3p, mmu-miR-324-3p, mmu-miR-541-5p, mmu-miR-181a-5p, mmu-miR-466i-3p, mmu-miR-9-5p, mmu-miR-139-5p, mmu-miR-124-3p, mmu-miR-146a-5p
